Disease: ACTH-independent macronodular adrenal hyperplasia
Species: Xenopus tropicalis
Database: Alliance of Genome Resources disease annotations
Description: A primary hyperaldosteronism characterized by multiple bilateral adrenocortical nodules that cause a striking enlargement of the adrenal gland and production of an excess of cortisol.
Identifier: DOID:0111622
Synonyms: Cushing syndrome due to macronodular adrenal hyperplasia; massive macronodular adrenocortical disease; MMAD
Parent terms: is a primary hyperaldosteronism
Child terms with annotated genes: ACTH-independent macronodular adrenal hyperplasia 2 (1)
Evidence codes: IEA electronic annotation

Associated genes (1):
- kdm1a (lysine (K)-specific demethylase 1A): implicated via orthology, IEA based on KDM1A (Hsa)

Further genes annotated to more specific terms (1):
armc5
